# tail surface ectoderm

Organism: Mus musculus
Source: Alliance of Genome Resources curated wild-type expression
Aspect: anatomical structure

Genes expressed here (6):
- Dlx2 (distal-less homeobox 2): (TS20, immunohistochemistry) PMID:7965042
- Preb (prolactin regulatory element binding): (TS17, RNA in situ) PMID:10704286; (TS20, RNA in situ) PMID:10704286
- Wnt5a (WNT family member 5A): (TS17, RNA in situ) PMID:9415428
- Trp63 (transformation related protein 63): (TS15, immunohistochemistry) PMID:26690418
- Fgf8 (fibroblast growth factor 8): (TS15, RNA in situ) PMID:7583127; (TS15, RNA in situ) PMID:9159136
- Rarg (retinoic acid receptor, gamma): (TS17, RNA in situ) PMID:9415428

Further genes annotated to more specific terms (8):
- Cdh1 (cadherin 1)
- Smad5 (SMAD family member 5)
- Smad1 (SMAD family member 1)
- Dlx5 (distal-less homeobox 5)
- Snai1 (snail family zinc finger 1)
- T (brachyury, T-box transcription factor T)
- Nkx1-2 (NK1 homeobox 2)
- Smad9 (SMAD family member 9)

Identifier: EMAPA:32773
Parent terms: part of surface ectoderm; part of tail
Child terms with annotated genes: ventral ectodermal ridge (9)
